ether lipid biosynthetic process
Dictyostelium discoideum, Gene Ontology annotations

The chemical reactions and pathways resulting in the formation of ether lipids, lipids that contain (normally) one lipid alcohol in ether linkage to one of the carbon atoms (normally C-1) of glycerol.

Identifier: GO:0008611
Synonyms: ether lipid anabolism; ether lipid biosynthesis; ether lipid formation; ether lipid synthesis
Parent terms: is a lipid biosynthetic process; is a ether lipid metabolic process; is a glycerol ether biosynthetic process
Aspect: biological process
Evidence codes: IDA direct assay; IEA electronic annotation

Genes annotated directly (2):
- dgat1 (diacylglycerol O-acyltransferase 1): involved in, IDA PMID:24562909
- agps (alkyl-dihydroxyacetonephosphate synthase): involved in, IDA PMID:9837757; IEA
